PPARA activates gene expression
Homo sapiens, Harmonizome dataset Reactome Pathways 2024

Link: https://reactome.org/PathwayBrowser/#/R-HSA-1989781
Set type: pathway
Association: protein-pathway associations from curated pathways
Measurement: association by literature curation

Genes (117):
MED9, FDFT1, MED16, PPARG, THRAP3, GPS2, SMARCD3, CYP7A1, NCOA3, MED21, MED8, NFYB, CPT1A, NCOR1, AHR, ACADM, MED18, MED13, CDK8, MED1, MED27, MED28, MED17, RXRA, ABCA1,
ACSL1, CHD9, MTF1, SREBF1, RORA, MED29, ANGPTL4, APOA5, PPARGC1B, ARNT2, RGL1, HMGCS2, MED30, MED11, MED14, NR1H4, MED24, FADS1, MED26, SLC27A1, NPAS2, NFYA, PEX11A, TBL1XR1, NCOA1,
NCOA2, MED4, PPARGC1A, NR1H3, SP1, MED12, FAM120B, HELZ2, UGT1A9, MED6, ARNT, TNFRSF21, MED20, ALAS1, CYP1A1, CYP4A11, CD36, APOA1, EP300, APOA2, G0S2, MED19, AHRR, NR1D1, HMGCR,
CLOCK, MED22, SREBF2, TGS1, SULT2A1, ESRRA, CPT2, HMGCS1, GRHL1, HDAC3, MED10, MED31, TIAM2, ABCB4, MED13L, MED15, NR1H2, MED25, ANKRD1, FABP1, CARM1, NFYC, FHL2, NCOR2, ACOX1,
BMAL1, CREBBP, AGT, MED23, RXRB, PLIN2, CDK19, ME1, MED7, NCOA6, TRIB3, NRF1, TXNRD1, CCNC, PPARA, TBL1X, GLIPR1
